Organism: Gallus gallus
Source: miRDB v6.0
Method: targets predicted by MirTarget, scored from 50 to 100; a score above 80 is most likely real

Predicted targets, score 80 to 90 (78):
B3GALT6, DEPDC1, LOC770617, ERGIC2, FST, YPEL2, SLC7A10, RASL10B, ELOVL3, CEP128, MMP15, CLUH, NOS1, PNOC, CRTC1, PNLDC1, KIF19, POGLUT1, ANKS1A, FAM155A, ACPP, MRPL53, PSMB2, LOC101747660, NMT2,
IGF2BP2, CNGA2, PTGFR, HOMER3, PEX5L, SENP5, WNT2B, CELF5, CLDN5, SLC45A4, FAM114A2, LOC101749275, VPS37C, ELAVL1, ERLIN1, MAP3K14, ADAM10, GOLGA4, AGMO, PHPT1, DRP2, C4H4ORF46, PECAM1, NPTN, TSPAN14,
RECK, RNF44, FBN3, ANGPT1, RCAN2, MXI1, LAMC2, SEL1L, SMTNL2, HIC2, SMURF1, SYT6, LYRM1, MYLIP, DIXDC1, RAB7A, ZNF512B, RAD51B, SYN3, GPR17, TGFBR2L, TSLIG3A, GLIS1, KIF13B, NPC1,
HCFC2, FA2H, NKX3-1

Predicted targets, score 90 to 100 (29):
- PDIK1L (PDLIM1 interacting kinase 1 like)
- ARHGEF33 (Rho guanine nucleotide exchange factor 33)
- AHCYL2 (adenosylhomocysteinase like 2)
- FAM163A (family with sequence similarity 163, member A)
- KLF3 (Kruppel-like factor 3 (basic))
- ATRN (attractin)
- PITPNB (phosphatidylinositol transfer protein beta)
- HACD3 (3-hydroxyacyl-CoA dehydratase 3)
- USB1 (U6 snRNA biogenesis 1)
- DCTN5 (dynactin subunit 5)
- EIF4E3 (eukaryotic translation initiation factor 4E family member 3)
- GAS7 (growth arrest specific 7)
- WHSC1 (Wolf-Hirschhorn syndrome candidate 1)
- MATN1 (matrilin 1, cartilage matrix protein)
- IGDCC3 (immunoglobulin superfamily DCC subclass member 3)
- C11orf97 (chromosome 11 open reading frame 97)
- EPHA6 (EPH receptor A6)
- NAGPA (N-acetylglucosamine-1-phosphodiester alpha-N-acetylglucosaminidase)
- LRPAP1 (LDL receptor related protein associated protein 1)
- LOC422151 (fibronectin type III domain containing 3A-like)
- ACSL5 (acyl-CoA synthetase long-chain family member 5)
- GOLGA7 (golgin A7)
- SLC2A11L1 (solute carrier family 2 member 11-like 1)
- PAK3 (p21 (RAC1) activated kinase 3)
- PHOSPHO1 (phosphoethanolamine/phosphocholine phosphatase)
- CSMD2 (CUB and Sushi multiple domains 2)
- DBNDD2 (dysbindin domain containing 2)
- METTL6 (methyltransferase like 6)
- CLIP4 (CAP-Gly domain containing linker protein family member 4)

Transcript models since retired from RefSeq, score 80 or more (78):
XM_004944689, XM_015295496, XM_015291050, XM_015294874, XM_015299993, XM_015294726, XM_015295220, XM_015296211, XM_015299730, XM_015291049, XM_015284758, XM_015283742, XM_015293232, XM_015286929, XM_015284080, XM_015296739, XM_015286931, XM_015288805, XM_015300022, XM_015299669, XM_015300003, XM_004934531, XM_001234821, XM_015294807, XM_015297153,
XM_015279937, XM_015296425, XM_015286932, XM_015290822, XM_004941554, XM_015281657, XM_015291048, XM_004947466, XM_015300017, XM_004937722, XM_015278363, XM_015296427, XM_015293332, XM_015296428, XM_015296424, XM_015291047, XM_421732, XM_015294809, XM_015295215, XM_015278509, XM_015296429, XM_004937723, XM_015278362, XM_015299996, XM_015286930,
XM_415932, XM_004937731, XM_015288799, XM_004936967, XM_004937725, XM_015283741, XM_417326, XM_015297152, XM_015299435, XM_015294806, XM_015273097, XM_015294810, XM_015283108, XM_416715, XM_015281656, XM_015297154, XM_015287771, XM_015299670, XM_015292386, XM_015288813, XM_015296430, XM_015291051, XM_015295494, XM_015281658, XM_015294875,
XM_015292470, XM_015288794, XM_015275926

microRNA: gga-miR-1724
